# sensitive to lithium chloride and sodium dodecyl sulfate (part 2 of 3)

Organism: Schizosaccharomyces pombe
Source: PomBase single-locus phenotype annotations

A phenotype observed in the vegetative growth phase of the life cycle in which cells show increased sensitivity to a combination of lithium chloride and sodium dodecyl sulfate. Cells stop growing (and may die) at concentrations of lithium chloride and sodium dodecyl sulfate that allow wild type cells to grow.

Genes whose perturbation gives this phenotype, continued:
- SPOM_SPCC794.15 (uncharacterized protein): SPCC794.15delta (deletion, cell growth assay) PMID:37787768
- rpl3802: rpl3802delta (deletion, cell growth assay) PMID:37787768
- SPOM_SPAC12B10.01C: hul6delta (deletion, cell growth assay) PMID:37787768
- wsp1: wsp1delta (deletion, cell growth assay) PMID:37787768
- ppk16: ppk16delta (deletion, cell growth assay) PMID:37787768
- rpl702 (60S ribosomal protein L7b): rpl702delta (deletion, cell growth assay) PMID:37787768
- mug86: mug86delta (deletion, cell growth assay) PMID:37787768
- lsk1: lsk1delta (deletion, cell growth assay) PMID:37787768
- laf1: laf1delta (deletion, cell growth assay) PMID:37787768
- osh41: osh41delta (deletion, cell growth assay) PMID:37787768
- ies6: ies6delta (deletion, cell growth assay) PMID:37787768
- mph1: mph1delta (deletion, cell growth assay) PMID:37787768
- SPOM_SPBC1271.08C: SPBC1271.08cdelta (deletion, cell growth assay) PMID:37787768
- mok11: mok11delta (deletion, cell growth assay) PMID:37787768
- rpm1: rpm1delta (deletion, cell growth assay) PMID:37787768
- mrz1: mrz1delta (deletion, cell growth assay) PMID:37787768
- erf2: erf2delta (deletion, cell growth assay) PMID:37787768
- SPOM_SPAC13C5.05C: SPAC13C5.05cdelta (deletion, cell growth assay) PMID:37787768
- SPOM_SPCC965.10 (transcription factor): SPCC965.10delta (deletion, cell growth assay) PMID:37787768
- nde1: nde1delta (deletion, cell growth assay) PMID:37787768
- SPOM_SPBC12C2.03C: SPBC12C2.03cdelta (deletion, cell growth assay) PMID:37787768
- ufd2: ufd2delta (deletion, cell growth assay) PMID:37787768
- dia4: dia4delta (deletion, cell growth assay) PMID:37787768
- SPOM_SPBP4H10.14C: SPBP4H10.14cdelta (deletion, cell growth assay) PMID:37787768
- mns1: mns1delta (deletion, cell growth assay) PMID:37787768
- SPOM_SPBC1773.03C: SPBC1773.03cdelta (deletion, cell growth assay) PMID:37787768
- dms1: dms1delta (deletion, cell growth assay) PMID:37787768
- cbp7: cbp7delta (deletion, cell growth assay) PMID:37787768
- ubp5: ubp5delta (deletion, cell growth assay) PMID:37787768
- for3: for3delta (deletion, cell growth assay) PMID:37787768
- ppi1: ppi1delta (deletion, cell growth assay) PMID:37787768
- wtf16: wtf16delta (deletion, cell growth assay) PMID:37787768
- sap18: sap18delta (deletion, cell growth assay) PMID:37787768
- pas4: pas4delta (deletion, cell growth assay) PMID:37787768
- ryh1: ryh1delta (deletion, cell growth assay) PMID:37787768
- mil1 (protein Mil1): mil1delta (deletion, cell growth assay) PMID:37787768
- sxa1: sxa1delta (deletion, cell growth assay) PMID:37787768
- atg16: atg16delta (deletion, cell growth assay) PMID:37787768
- spn4: spn4delta (deletion, cell growth assay) PMID:37787768
- dot2: dot2delta (deletion, cell growth assay) PMID:37787768
- cyp7: cyp7delta (deletion, cell growth assay) PMID:37787768
- iah1: iah1delta (deletion, cell growth assay) PMID:37787768
- bfr1: bfr1delta (deletion, cell growth assay) PMID:37787768
- rcd1: rcd1delta (deletion, cell growth assay) PMID:37787768
- his1: his1delta (deletion, cell growth assay) PMID:37787768
- dre2: dre2delta (deletion, cell growth assay) PMID:37787768
- upf2: upf2delta (deletion, cell growth assay) PMID:37787768
- fra2: fra2delta (deletion, cell growth assay) PMID:37787768
- SPOM_SPAC25B8.08: SPAC25B8.08delta (deletion, cell growth assay) PMID:37787768
- cdb4: cdb4delta (deletion, cell growth assay) PMID:37787768
- spc19: spc19delta (deletion, cell growth assay) PMID:37787768
- egd2: egd2delta (deletion, cell growth assay) PMID:37787768
- pet3 (phosphoenolpyruvate transmembrane transporter Pet3): pet3delta (deletion, cell growth assay) PMID:37787768
- cnp3: cnp3delta (deletion, cell growth assay) PMID:37787768
- any2: any2delta (deletion, cell growth assay) PMID:37787768
- gid7: gid7delta (deletion, cell growth assay) PMID:37787768
- snt1: snt1delta (deletion, cell growth assay) PMID:37787768
- dbl6 (protein Dbl6): dbl6delta (deletion, cell growth assay) PMID:37787768
- zip3: zip3delta (deletion, cell growth assay) PMID:37787768
- SPOM_SPCC757.04: SPCC757.04delta (deletion, cell growth assay) PMID:37787768
- tpr1: tpr1delta (deletion, cell growth assay) PMID:37787768
- cyk3: cyk3delta (deletion, cell growth assay) PMID:37787768
- SPOM_SPAC27E2.11C: SPAC27E2.11cdelta (deletion, cell growth assay) PMID:37787768
- SPOM_SPCC1919.04: SPCC1919.04delta (deletion, cell growth assay) PMID:37787768
- rpl1702: rpl1702delta (deletion, cell growth assay) PMID:37787768
- ltv1: ltv1delta (deletion, cell growth assay) PMID:37787768
- efm6: efm6delta (deletion, cell growth assay) PMID:37787768
- alr1: alr1delta (deletion, cell growth assay) PMID:37787768
- rdp1: rdp1delta (deletion, cell growth assay) PMID:37787768
- rpl1001: rpl1001delta (deletion, cell growth assay) PMID:37787768
- prl65: prl65delta (deletion, cell growth assay) PMID:37787768
- pex5: pex5delta (deletion, cell growth assay) PMID:37787768
- SPOM_SPCC417.11C: SPCC417.11cdelta (deletion, cell growth assay) PMID:37787768
- apl1: apl1delta (deletion, cell growth assay) PMID:37787768
- int6: int6delta (deletion, cell growth assay) PMID:37787768
- mug57: mug57delta (deletion, cell growth assay) PMID:37787768
- SPOM_SPAC1093.07: SPAC1093.07delta (deletion, cell growth assay) PMID:37787768
- emc7: emc7delta (deletion, cell growth assay) PMID:37787768
- sul1: sul1delta (deletion, cell growth assay) PMID:37787768
- mbx1: mbx1delta (deletion, cell growth assay) PMID:37787768
- csn4: csn4delta (deletion, cell growth assay) PMID:37787768
- ipk1: ipk1delta (deletion, cell growth assay) PMID:37787768
- mug128: mug128delta (deletion, cell growth assay) PMID:37787768
- adh4: adh4delta (deletion, cell growth assay) PMID:37787768
- imt1: imt1delta (deletion, cell growth assay) PMID:37787768
- srp14: srp14delta (deletion, cell growth assay) PMID:37787768
- pus9: pus9delta (deletion, cell growth assay) PMID:37787768
- SPOM_SPBC1348.01: SPBC1348.01delta (deletion, cell growth assay) PMID:37787768
- clp1: clp1delta (deletion, cell growth assay) PMID:37787768
- grx2: grx2delta (deletion, cell growth assay) PMID:37787768
- rps001: rps001delta (deletion, cell growth assay) PMID:37787768
- fkh2: fkh2delta (deletion, cell growth assay) PMID:37787768
- toe3 (transcription factor): toe3delta (deletion, cell growth assay) PMID:37787768
- sip1 (Pof6-interacting protein Sip1 AP-1 accessory protein): sip1delta (deletion, cell growth assay) PMID:37787768
- elg1: elg1delta (deletion, cell growth assay) PMID:37787768
- bqt3: bqt3delta (deletion, cell growth assay) PMID:37787768
- rqh1: rqh1delta (deletion, cell growth assay) PMID:37787768
- mic10: mic10delta (deletion, cell growth assay) PMID:37787768
- ptf2: ptf2delta (deletion, cell growth assay) PMID:37787768
- aim22: aim22delta (deletion, cell growth assay) PMID:37787768
- cmk1: cmk1delta (deletion, cell growth assay) PMID:37787768
- tum1: tum1delta (deletion, cell growth assay) PMID:37787768
- SPOM_SPBC3F6.01C: hpp5delta (deletion, cell growth assay) PMID:37787768
- efc25: efc25delta (deletion, cell growth assay) PMID:37787768
- ulp2: ulp2delta (deletion, cell growth assay) PMID:37787768
- pvg2: pvg2delta (deletion, cell growth assay) PMID:37787768
- xap5: xap5delta (deletion, cell growth assay) PMID:37787768
- mmb1: mmb1delta (deletion, cell growth assay) PMID:37787768
- cid14: cid14delta (deletion, cell growth assay) PMID:37787768
- raf1: raf1delta (deletion, cell growth assay) PMID:37787768
- pnk1: pnk1delta (deletion, cell growth assay) PMID:37787768
- SPOM_SPBC1198.03C: SPBC1198.03cdelta (deletion, cell growth assay) PMID:37787768
- hhp2: hhp2delta (deletion, cell growth assay) PMID:37787768
- clu1: clu1delta (deletion, cell growth assay) PMID:37787768
- spc34 (DASH complex subunit Spc34): spc34delta (deletion, cell growth assay) PMID:37787768
- gpp74: gpp74delta (deletion, cell growth assay) PMID:37787768
- cid12: cid12delta (deletion, cell growth assay) PMID:37787768
- rrp8: rrp8delta (deletion, cell growth assay) PMID:37787768
- SPOM_SPAC1B2.06: SPAC1B2.06delta (deletion, cell growth assay) PMID:37787768
- ssn6: ssn6delta (deletion, cell growth assay) PMID:37787768
- pan2: pan2delta (deletion, cell growth assay) PMID:37787768
- set2: set2delta (deletion, cell growth assay) PMID:37787768
- dip5 (amino acid transporter Dip5): dip5delta (deletion, cell growth assay) PMID:37787768
- mcl1 (DNA polymerase alpha accessory factor Mcl1): mcl1delta (deletion, cell growth assay) PMID:37787768
- gid8: gid8delta (deletion, cell growth assay) PMID:37787768
- pdk1: pdk1delta (deletion, cell growth assay) PMID:37787768
- rga2: rga2delta (deletion, cell growth assay) PMID:37787768
- med18: med18delta (deletion, cell growth assay) PMID:37787768
- pho7: pho7delta (deletion, cell growth assay) PMID:37787768
- SPOM_SPCC777.03C: SPCC777.03cdelta (deletion, cell growth assay) PMID:37787768
- pdx1: pdx1delta (deletion, cell growth assay) PMID:37787768
- pex1: pex1delta (deletion, cell growth assay) PMID:37787768
- ctt1: ctt1delta (deletion, cell growth assay) PMID:37787768
- vps4: vps4delta (deletion, cell growth assay) PMID:37787768
- SPOM_SPAC9E9.15: SPAC9E9.15delta (deletion, cell growth assay) PMID:37787768
- grx5: grx5delta (deletion, cell growth assay) PMID:37787768
- SPOM_SPAC1327.01C: SPAC1327.01cdelta (deletion, cell growth assay) PMID:37787768
- SPOM_SPAP11E10.01: SPAP11E10.01delta (deletion, cell growth assay) PMID:37787768
- whi2: whi2delta (deletion, cell growth assay) PMID:37787768
- msh1: msh1delta (deletion, cell growth assay) PMID:37787768
- tif213: tif213delta (deletion, cell growth assay) PMID:37787768
- wwm1: wwm1delta (deletion, cell growth assay) PMID:37787768
- SPOM_SPBC577.03C: nat9delta (deletion, cell growth assay) PMID:37787768
- alg6: alg6delta (deletion, cell growth assay) PMID:37787768
- bio2: bio2delta (deletion, cell growth assay) PMID:37787768
- yop1: yop1delta (deletion, cell growth assay) PMID:37787768
- dri1: dri1delta (deletion, cell growth assay) PMID:37787768
- shg1: shg1delta (deletion, cell growth assay) PMID:37787768
- sin1: sin1delta (deletion, cell growth assay) PMID:37787768
- SPOM_SPAC6B12.04C: SPAC6B12.04cdelta (deletion, cell growth assay) PMID:37787768
- pex8: pex8delta (deletion, cell growth assay) PMID:37787768
- pib1: pib1delta (deletion, cell growth assay) PMID:37787768
- set7: set7delta (deletion, cell growth assay) PMID:37787768
- atg44: atg44delta (deletion, cell growth assay) PMID:37787768
- mnr2: mnr2delta (deletion, cell growth assay) PMID:37787768
- zrg17: zrg17delta (deletion, cell growth assay) PMID:37787768
- cki1: cki1delta (deletion, cell growth assay) PMID:37787768
- rps1502: rps1502delta (deletion, cell growth assay) PMID:37787768
- bit61: bit61delta (deletion, cell growth assay) PMID:37787768
- dph3: dph3delta (deletion, cell growth assay) PMID:37787768
- cam2: cam2delta (deletion, cell growth assay) PMID:37787768
- SPOM_SPCC663.09C: SPCC663.09cdelta (deletion, cell growth assay) PMID:37787768
- spn3: spn3delta (deletion, cell growth assay) PMID:37787768
- mek1: mek1delta (deletion, cell growth assay) PMID:37787768
- nxt3: nxt3delta (deletion, cell growth assay) PMID:37787768
- rga5 (Rho-type GTPase-activating protein Rga5): rga5delta (deletion, cell growth assay) PMID:37787768
- rpb9: rpb9delta (deletion, cell growth assay) PMID:37787768
- rqt2: rqt2delta (deletion, cell growth assay) PMID:37787768
- pub1: pub1delta (deletion, cell growth assay) PMID:37787768
- bud20: bud20delta (deletion, cell growth assay) PMID:37787768
- pos1: pos1delta (deletion, cell growth assay) PMID:37787768
- SPOM_SPAC212.03 (uncharacterized protein): SPAC212.03delta (deletion, cell growth assay) PMID:37787768
- pdh1 (protein pdh1): pdh1delta (deletion, cell growth assay) PMID:37787768
- pwi1: pwi1delta (deletion, cell growth assay) PMID:37787768
- eri1: eri1delta (deletion, cell growth assay) PMID:37787768
- skb1: skb1delta (deletion, cell growth assay) PMID:37787768
- rps1101: rps1101delta (deletion, cell growth assay) PMID:37787768
- SPOM_SPAC110.06: SPAC110.06delta (deletion, cell growth assay) PMID:37787768
- hem14: hem14delta (deletion, cell growth assay) PMID:37787768
- rpp101: rpp101delta (deletion, cell growth assay) PMID:37787768
- epe1: epe1delta (deletion, cell growth assay) PMID:37787768
- ubc1: ubc1delta (deletion, cell growth assay) PMID:37787768
- SPOM_SPAPB2B4.07: SPAPB2B4.07delta (deletion, cell growth assay) PMID:37787768
- SPOM_SPAC2F3.18C: SPAC2F3.18cdelta (deletion, cell growth assay) PMID:37787768
- rec8: rec8delta (deletion, cell growth assay) PMID:37787768
- SPOM_SPBC30B4.09: SPBC30B4.09delta (deletion, cell growth assay) PMID:37787768
- gmh4: gmh4delta (deletion, cell growth assay) PMID:37787768
- gcn1: gcn1delta (deletion, cell growth assay) PMID:37787768
- kha1: kha1delta (deletion, cell growth assay) PMID:37787768
- inv2: inv2delta (deletion, cell growth assay) PMID:37787768
- syt22 (guanyl-nucleotide exchange factor): syt22delta (deletion, cell growth assay) PMID:37787768
- SPOM_SPCC1672.09: SPCC1672.09delta (deletion, cell growth assay) PMID:37787768
- kti12: kti12delta (deletion, cell growth assay) PMID:37787768
- rpl2001: rpl2001delta (deletion, cell growth assay) PMID:37787768
- SPOM_SPAC27E2.14: SPAC27E2.14delta (deletion, cell growth assay) PMID:37787768
- dip1: dip1delta (deletion, cell growth assay) PMID:37787768
- emc1: emc1delta (deletion, cell growth assay) PMID:37787768
- pvg3: pvg3delta (deletion, cell growth assay) PMID:37787768
- SPOM_SPBC27B12.07: SPBC27B12.07delta (deletion, cell growth assay) PMID:37787768
- cwf21: cwf21delta (deletion, cell growth assay) PMID:37787768
- dlc2: dlc2delta (deletion, cell growth assay) PMID:37787768
- lac1: lac1delta (deletion, cell growth assay) PMID:37787768
- rud3: rud3delta (deletion, cell growth assay) PMID:37787768
- skb5: skb5delta (deletion, cell growth assay) PMID:37787768
- cys11 (cysteine synthase): cys11delta (deletion, cell growth assay) PMID:37787768
- erg32: erg32delta (deletion, cell growth assay) PMID:37787768
- vtc2: vtc2delta (deletion, cell growth assay) PMID:37787768
- SPOM_SPBC2A9.02 (NAD-dependent epimerase/dehydratase family protein): SPBC2A9.02delta (deletion, cell growth assay) PMID:37787768
- gls2 (glucan 1,3-alpha-glucosidase Gls2): gls2delta (deletion, cell growth assay) PMID:37787768
- ppr6: ppr6delta (deletion, cell growth assay) PMID:37787768
- nup155: nup155delta (deletion, cell growth assay) PMID:37787768
- sfp47: sfp47delta (deletion, cell growth assay) PMID:37787768
- sif2: sif2delta (deletion, cell growth assay) PMID:37787768
- SPOM_SPAC1039.07C: SPAC1039.07cdelta (deletion, cell growth assay) PMID:37787768
- mss116: mss116delta (deletion, cell growth assay) PMID:37787768
- tim11: tim11delta (deletion, cell growth assay) PMID:37787768
- shm1: shm1delta (deletion, cell growth assay) PMID:37787768
- git5: git5delta (deletion, cell growth assay) PMID:37787768
- SPOM_SPAC4H3.03C: SPAC4H3.03cdelta (deletion, cell growth assay) PMID:37787768
- eta2: eta2delta (deletion, cell growth assay) PMID:37787768
- SPOM_SPBC16A3.02C: SPBC16A3.02cdelta (deletion, cell growth assay) PMID:37787768
- ctu2: ctu2delta (deletion, cell growth assay) PMID:37787768
- pqr1: pqr1delta (deletion, cell growth assay) PMID:37787768
- bud23: bud23delta (deletion, cell growth assay) PMID:37787768
- tan1: tan1delta (deletion, cell growth assay) PMID:37787768
- SPOM_SPBC651.04 (uncharacterized protein): SPBC651.04delta (deletion, cell growth assay) PMID:37787768
- rev3: rev3delta (deletion, cell growth assay) PMID:37787768
- SPOM_SPAC926.06C: SPAC926.06cdelta (deletion, cell growth assay) PMID:37787768
- cfh2: cfh2delta (deletion, cell growth assay) PMID:37787768
- SPOM_SPAC1687.08: SPAC1687.08delta (deletion, cell growth assay) PMID:37787768
- SPOM_SPCC320.05: sul3delta (deletion, cell growth assay) PMID:37787768
- SPOM_SPCC895.08C: SPCC895.08cdelta (deletion, cell growth assay) PMID:37787768
- vta1: vta1delta (deletion, cell growth assay) PMID:37787768
- SPOM_SPBP35G2.04C: SPBP35G2.04cdelta (deletion, cell growth assay) PMID:37787768
- SPOM_SPAPB17E12.14C: SPAPB17E12.14cdelta (deletion, cell growth assay) PMID:37787768
- tms1: tms1delta (deletion, cell growth assay) PMID:37787768
- ept1: ept1delta (deletion, cell growth assay) PMID:37787768
- bye1: bye1delta (deletion, cell growth assay) PMID:37787768
- slm9: slm9delta (deletion, cell growth assay) PMID:37787768
- SPOM_SPAC644.09: SPAC644.09delta (deletion, cell growth assay) PMID:37787768
- meu29: meu29delta (deletion, cell growth assay) PMID:37787768
- rav1: rav1delta (deletion, cell growth assay) PMID:37787768
- SPOM_SPAC17A2.10C: SPAC17A2.10cdelta (deletion, cell growth assay) PMID:37787768
- eft201: eft201delta (deletion, cell growth assay) PMID:37787768
- SPOM_SPAC23D3.03C: SPAC23D3.03cdelta (deletion, cell growth assay) PMID:37787768
- plc1: plc1delta (deletion, cell growth assay) PMID:37787768
- SPOM_SPBPB7E8.02: SPBPB7E8.02delta (deletion, cell growth assay) PMID:37787768
- cph1 (Clr6 histone deacetylase-associated PHD protein-1 Cph1): cph1delta (deletion, cell growth assay) PMID:37787768
- mod5: mod5delta (deletion, cell growth assay) PMID:37787768
- meu23 (protein meu23): meu23delta (deletion, cell growth assay) PMID:37787768
- ofd2: ofd2delta (deletion, cell growth assay) PMID:37787768
- SPOM_SPBPB10D8.02C (arylsulfatase): SPBPB10D8.02cdelta (deletion, cell growth assay) PMID:37787768
- SPOM_SPBC1711.09C: SPBC1711.09cdelta (deletion, cell growth assay) PMID:37787768
- git1: git1delta (deletion, cell growth assay) PMID:37787768
- mms19: mms19delta (deletion, cell growth assay) PMID:37787768
- hrb1: hrb1delta (deletion, cell growth assay) PMID:37787768
- plr1: plr1delta (deletion, cell growth assay) PMID:37787768
- str1: str1delta (deletion, cell growth assay) PMID:37787768
- myo52: myo52delta (deletion, cell growth assay) PMID:37787768
- SPOM_SPCC70.10: SPCC70.10delta (deletion, cell growth assay) PMID:37787768
- pof7 (F-box protein Pof7): pof7delta (deletion, cell growth assay) PMID:37787768
- vps20: vps20delta (deletion, cell growth assay) PMID:37787768
- SPOM_SPAC212.04C: SPAC212.04cdelta (deletion, cell growth assay) PMID:37787768
- sec28 (coatomer epsilon subunit protein): sec28delta (deletion, cell growth assay) PMID:37787768
- atf1: atf1delta (deletion, cell growth assay) PMID:37787768
- pcr1: pcr1delta (deletion, cell growth assay) PMID:37787768
- SPOM_SPBC1348.07: SPBC1348.07delta (deletion, cell growth assay) PMID:37787768
- eaf7: eaf7delta (deletion, cell growth assay) PMID:37787768
- tos4: tos4delta (deletion, cell growth assay) PMID:37787768
- bsd1: bsd1delta (deletion, cell growth assay) PMID:37787768
- asn2: asn2delta (deletion, cell growth assay) PMID:37787768
- alg3: alg3delta (deletion, cell growth assay) PMID:37787768
- ies4: ies4delta (deletion, cell growth assay) PMID:37787768
- deg1 (tRNA-pseudouridine synthase): deg1delta (deletion, cell growth assay) PMID:37787768
- asl1: asl1delta (deletion, cell growth assay) PMID:37787768
- nce103: nce103delta (deletion, cell growth assay) PMID:37787768
- nse5: nse5delta (deletion, cell growth assay) PMID:37787768
- SPOM_SPBPB10D8.01: SPBPB10D8.01delta (deletion, cell growth assay) PMID:37787768
- gst4: gst4delta (deletion, cell growth assay) PMID:37787768
- erv41: erv41delta (deletion, cell growth assay) PMID:37787768
- rcr1: rcr1delta (deletion, cell growth assay) PMID:37787768
- cti6: cti6delta (deletion, cell growth assay) PMID:37787768
- iss9: iss9delta (deletion, cell growth assay) PMID:37787768
- vps68: vps68delta (deletion, cell growth assay) PMID:37787768
- gos1: gos1delta (deletion, cell growth assay) PMID:37787768
- nat1: nat1delta (deletion, cell growth assay) PMID:37787768
- SPOM_SPAC9G1.08C: phi1delta (deletion, cell growth assay) PMID:37787768
- med13: med13delta (deletion, cell growth assay) PMID:37787768
- gon7: gon7delta (deletion, cell growth assay) PMID:37787768
- cys2: cys2delta (deletion, cell growth assay) PMID:37787768
- dcr2: dcr2delta (deletion, cell growth assay) PMID:37787768
- aly3: aly3delta (deletion, cell growth assay) PMID:37787768
- ecm14: ecm14delta (deletion, cell growth assay) PMID:37787768
- emp70: emp70delta (deletion, cell growth assay) PMID:37787768
- SPOM_SPCC191.05C: SPCC191.05cdelta (deletion, cell growth assay) PMID:37787768
- rhp42: rhp42delta (deletion, cell growth assay) PMID:37787768
- nap1: nap1delta (deletion, cell growth assay) PMID:37787768
- mug123: mug123delta (deletion, cell growth assay) PMID:37787768
- gal7: gal7delta (deletion, cell growth assay) PMID:37787768
- SPOM_SPAC869.03C: SPAC869.03cdelta (deletion, cell growth assay) PMID:37787768
- SPOM_SPAC688.16: SPAC688.16delta (deletion, cell growth assay) PMID:37787768
- sdj1: sdj1delta (deletion, cell growth assay) PMID:37787768
- scs2 (VAP family protein): scs2delta (deletion, cell growth assay) PMID:37787768
- cwf19: cwf19delta (deletion, cell growth assay) PMID:37787768
- arp1: arp1delta (deletion, cell growth assay) PMID:37787768
- vac7 (protein vac7): vac7delta (deletion, cell growth assay) PMID:37787768
- apm4: apm4delta (deletion, cell growth assay) PMID:37787768
- SPOM_SPCC13B11.02C (uncharacterized protein): SPCC13B11.02cdelta (deletion, cell growth assay) PMID:37787768
- ank1: ank1delta (deletion, cell growth assay) PMID:37787768
- atp23: atp23delta (deletion, cell growth assay) PMID:37787768
- tco89: tco89delta (deletion, cell growth assay) PMID:37787768
- ntu2: ntu2delta (deletion, cell growth assay) PMID:37787768
- cis4: cis4delta (deletion, cell growth assay) PMID:37787768
- atg10: atg10delta (deletion, cell growth assay) PMID:37787768
- shm2: shm2delta (deletion, cell growth assay) PMID:37787768
- mug8 (protein mug8): mug8delta (deletion, cell growth assay) PMID:37787768
- rps901: rps901delta (deletion, cell growth assay) PMID:37787768
- tmf1: tmf1delta (deletion, cell growth assay) PMID:37787768
- shd1: shd1delta (deletion, cell growth assay) PMID:37787768
- ams1: ams1delta (deletion, cell growth assay) PMID:37787768
- psd3: psd3delta (deletion, cell growth assay) PMID:37787768
- vac8: vac8delta (deletion, cell growth assay) PMID:37787768
- vam6: vam6delta (deletion, cell growth assay) PMID:37787768
- coa2: coa2delta (deletion, cell growth assay) PMID:37787768
- sut1 (plasma membrane sucrose/maltose:proton symporter Sut1): sut1delta (deletion, cell growth assay) PMID:37787768
- spo5: spo5delta (deletion, cell growth assay) PMID:37787768
- ctp1 (CtIP family endonuclease): ctp1delta (deletion, cell growth assay) PMID:37787768
- SPOM_SPAC29B12.14C (purine transporter): SPAC29B12.14cdelta (deletion, cell growth assay) PMID:37787768
- cul4: cul4delta (deletion, cell growth assay) PMID:37787768
- nog2: nog2delta (deletion, cell growth assay) PMID:37787768
- rcn1: rcn1delta (deletion, cell growth assay) PMID:37787768
- SPOM_SPAC1F12.06C: SPAC1F12.06cdelta (deletion, cell growth assay) PMID:37787768
- dug1 (dipeptidase Dug1): dug1delta (deletion, cell growth assay) PMID:37787768
- sec72: sec72delta (deletion, cell growth assay) PMID:37787768
- sei1 (seipin): sei1delta (deletion, cell growth assay) PMID:37787768
- hal3: hal3delta (deletion, cell growth assay) PMID:37787768
- pdc2: pdc2delta (deletion, cell growth assay) PMID:37787768
- SPOM_SPCC18.02 (transporter): SPCC18.02delta (deletion, cell growth assay) PMID:37787768
- SPOM_SPAC1783.01: SPAC1783.01delta (deletion, cell growth assay) PMID:37787768
- gas4: gas4delta (deletion, cell growth assay) PMID:37787768
- rpl1603 (60S ribosomal protein uL13): rpl1603delta (deletion, cell growth assay) PMID:37787768
- npg1: npg1delta (deletion, cell growth assay) PMID:37787768
- res2: res2delta (deletion, cell growth assay) PMID:37787768
- SPOM_SPBPB10D8.07C: ssu4delta (deletion, cell growth assay) PMID:37787768
- cdt2: cdt2delta (deletion, cell growth assay) PMID:37787768
- gld1: gld1delta (deletion, cell growth assay) PMID:37787768
- wsc1: wsc1delta (deletion, cell growth assay) PMID:37787768
- hsp3101: hsp3101delta (deletion, cell growth assay) PMID:37787768
- rpl1102: rpl1102delta (deletion, cell growth assay) PMID:37787768
- hht3: hht3delta (deletion, cell growth assay) PMID:37787768
- SPOM_SPAC57A7.05 (uncharacterized protein): SPAC57A7.05delta (deletion, cell growth assay) PMID:37787768
- ppn1: ppn1delta (deletion, cell growth assay) PMID:37787768
- ubc6: ubc6delta (deletion, cell growth assay) PMID:37787768
- ypa2: ypa2delta (deletion, cell growth assay) PMID:37787768
- xan1 (alpha-ketoglutarate-dependent xanthine dioxygenase Xan1): xan1delta (deletion, cell growth assay) PMID:37787768
- imt3: imt3delta (deletion, cell growth assay) PMID:37787768
- SPOM_SPCC757.02C: SPCC757.02cdelta (deletion, cell growth assay) PMID:37787768
- SPOM_SPAC458.02C: SPAC458.02cdelta (deletion, cell growth assay) PMID:37787768
- vps25: vps25delta (deletion, cell growth assay) PMID:37787768
- SPOM_SPBC2G5.01: SPBC2G5.01delta (deletion, cell growth assay) PMID:37787768
- SPOM_SPAC1B1.02C: SPAC1B1.02cdelta (deletion, cell growth assay) PMID:37787768
- rpl4302: rpl4302delta (deletion, cell growth assay) PMID:37787768
- SPOM_SPAPB1E7.08C: SPAPB1E7.08cdelta (deletion, cell growth assay) PMID:37787768
- SPOM_SPCC757.11C: SPCC757.11cdelta (deletion, cell growth assay) PMID:37787768
- SPOM_SPBC577.11: SPBC577.11delta (deletion, cell growth assay) PMID:37787768
- ubc13 (ubiquitin-conjugating enzyme Ubc13): ubc13delta (deletion, cell growth assay) PMID:37787768
- med6: med6delta (deletion, cell growth assay) PMID:37787768
- nto1: nto1delta (deletion, cell growth assay) PMID:37787768
- spn6: spn6delta (deletion, cell growth assay) PMID:37787768
- omh5: omh5delta (deletion, cell growth assay) PMID:37787768
- SPOM_SPAC1F12.10C: SPAC1F12.10cdelta (deletion, cell growth assay) PMID:37787768
- svf2: svf2delta (deletion, cell growth assay) PMID:37787768
- arg6: arg6delta (deletion, cell growth assay) PMID:37787768
- SPOM_SPAC2F3.16 (ubiquitin-protein ligase E3): SPAC2F3.16delta (deletion, cell growth assay) PMID:37787768
- pus1: pus1delta (deletion, cell growth assay) PMID:37787768
- pet802: pet802delta (deletion, cell growth assay) PMID:37787768
- put2: put2delta (deletion, cell growth assay) PMID:37787768
- rax2 (cell polarity factor Rax2): rax2delta (deletion, cell growth assay) PMID:37787768
- win1: win1delta (deletion, cell growth assay) PMID:37787768
- rad55: rad55delta (deletion, cell growth assay) PMID:37787768
- SPOM_SPAC27F1.05C: SPAC27F1.05cdelta (deletion, cell growth assay) PMID:37787768
- meu14: meu14delta (deletion, cell growth assay) PMID:37787768
- mas5 (DNAJ domain-containing protein Mas5): mas5delta (deletion, cell growth assay) PMID:37787768
- gcs1: gcs1delta (deletion, cell growth assay) PMID:37787768
- rpl502: rpl502delta (deletion, cell growth assay) PMID:37787768
- gyp3: gyp3delta (deletion, cell growth assay) PMID:37787768
- ups2: ups2delta (deletion, cell growth assay) PMID:37787768
- rip1: rip1delta (deletion, cell growth assay) PMID:37787768
- pet1: pet1delta (deletion, cell growth assay) PMID:37787768
- pun1: pun1delta (deletion, cell growth assay) PMID:37787768
- SPOM_SPAC29B12.11C (WW domain-binding protein): SPAC29B12.11cdelta (deletion, cell growth assay) PMID:37787768
- mib1: mib1delta (deletion, cell growth assay) PMID:37787768
- rer1: rer1delta (deletion, cell growth assay) PMID:37787768
- upf3: upf3delta (deletion, cell growth assay) PMID:37787768
- pgl1: pgl1delta (deletion, cell growth assay) PMID:37787768
- rpp102: rpp102delta (deletion, cell growth assay) PMID:37787768
- lsc1: lsc1delta (deletion, cell growth assay) PMID:37787768
- mug131: mug131delta (deletion, cell growth assay) PMID:37787768
- rlc1: rlc1delta (deletion, cell growth assay) PMID:37787768
- mug147: mug147delta (deletion, cell growth assay) PMID:37787768
- pgm2: pgm2delta (deletion, cell growth assay) PMID:37787768
- mpn1: mpn1delta (deletion, cell growth assay) PMID:37787768
- oss1: oss1delta (deletion, cell growth assay) PMID:37787768
- SPOM_SPAC1952.10C: SPAC1952.10cdelta (deletion, cell growth assay) PMID:37787768
- SPOM_SPBC354.04: SPBC354.04delta (deletion, cell growth assay) PMID:37787768
- lys4: lys4delta (deletion, cell growth assay) PMID:37787768
- rpl6: rpl6delta (deletion, cell growth assay) PMID:37787768
- SPOM_SPBC4.02C: SPBC4.02cdelta (deletion, cell growth assay) PMID:37787768
- plb2: plb2delta (deletion, cell growth assay) PMID:37787768
- SPOM_SPBC21C3.15C: SPBC21C3.15cdelta (deletion, cell growth assay) PMID:37787768
- SPOM_SPCC1739.01: SPCC1739.01delta (deletion, cell growth assay) PMID:37787768
- fet4: fet4delta (deletion, cell growth assay) PMID:37787768
- SPBC460.05: SPBC460.05delta (deletion, cell growth assay) PMID:37787768
- dhd1: dhd1delta (deletion, cell growth assay) PMID:37787768
- SPOM_SPCC594.04C: SPCC594.04cdelta (deletion, cell growth assay) PMID:37787768
- oac1: oac1delta (deletion, cell growth assay) PMID:37787768
- SPOM_SPAC27E2.12: SPAC27E2.12delta (deletion, cell growth assay) PMID:37787768
- pro1: pro1delta (deletion, cell growth assay) PMID:37787768
- trk1 (plasma membrane potassium ion transmembrane transporter Trk1): trk1delta (deletion, cell growth assay) PMID:37787768
- tdp1: tdp1delta (deletion, cell growth assay) PMID:37787768
- upf1 (ATP-dependent RNA helicase Upf1): upf1delta (deletion, cell growth assay) PMID:37787768
- tda3: btn3delta (deletion, cell growth assay) PMID:37787768
- get3: get3delta (deletion, cell growth assay) PMID:37787768
- pdt1: pdt1delta (deletion, cell growth assay) PMID:37787768

Identifier: FYPO:0009086
Synonyms: hypersensitive to lithium chloride and SDS; hypersensitive to lithium chloride and sodium dodecyl sulfate; sensitive to lithium chloride and SDS; sensitive to lithium chloride and SDS during vegetative growth; sensitive to lithium chloride and SDS in combination; sensitive to lithium chloride and sodium dodecyl sulfate during vegetative growth
Parent terms: is a increased sensitivity to chemical during vegetative growth
